Organism: Homo sapiens
Source: ChEA3 tissue library, upper GI
Content: genes co-expressed with the factor in samples of this tissue

Co-expressed genes (300):
RP11-618I10.1, TMEM270, RP11-467I20.3, RAB6C, PRKAR2B, SHLD3, ATP8A2P3, AMDHD1, MTERF2, TM4SF18, LRRC75B, ZNF620, ST6GALNAC5, FAAP20, AC104306.1, RP11-10F11.4, AFG1L, ITGAE, RPL37P6, EEF1A1P22, RNF25, ATXN2, TSG101, MTF1, POLR2F,
NDUFB10, RP4-800G7.1, ELP5, MRFAP1L1, MDS2, ZC3H3, RTL6, CYP27A1, RPS7P10, CIMIP2B, AFAP1L1, POLRMT, GRM7, GNAL, MTND2P12, AMACR, KIRREL3, RP11-36C20.1, CACNA1G, NUDCD2, TOX, MTCO1P22, H4C12, MCEE, GPR137B,
CETN2, RP11-889L3.1, SNRNP25, COPS4, RP11-475C16.1, ARNT, TRPM1, AP2S1, AR, ATP5F1EP2, RPS27P29, RPL5P17, RFX4, TIMM21, EMC3, RBMS1, TBCEL, LUC7L2, HSPA12B, LY9, RPS27A, LIPT1, PIN4, AL161905.1, EIF5AL1,
RASA4B, ZNF875, HNRNPR, TPP2, MNAT1, CLPP, SEC61G, RPL37, NDUFS8, RGMB, EIF2S2P4, EAPP, BANP, SPART, PEX11B, LURAP1L, CD302, RAB3GAP2, EP400P1, TRAPPC6A, PDCD10, NMUR1, LRRC23, GZF1, ATOX1,
MTFR1, WHR1, ANKRD35, LONP2, BOD1, RIMKLB, URGCP, SNTG1, NAP1L1, EFCC1, EPC2, GTF3C6, ATP5F1D, SUGP2, VSX1, DLL1, DNER, GLI3, FAM86DP, GAR1, RP11-213G2.3, SIRPB1, SYDE1, AC090602.2, ATRNL1,
PLPPR1, KCTD7, APOL4, NANOG, AACS, COA1, EIF4E3, HAUS1, SAP18, RP11-43P5.1, HPS3, RP11-402K9.1, ARHGAP9, AKR1B15, MIF4GD, MAGOHB, DESI2, TMEM11, ZFYVE21, RPL10AP6, ABITRAM, MESD, CYB5A, CTC-479C5.12, RALYL,
PARP2, CCDC174, BBS4, RP11-51O6.1, KLK2, SLC19A3, YLPM1, PM20D2, HAS2, SSR3, UPB1, CACNA2D2, NSF, CCDC68, GAREM2, DCPH1, MMGT1, BCKDHB, MDH1, BCORL1, EARS2, DPY19L1, TIPIN, NIPSNAP3A, RP11-192H23.4,
ARMCX2, SNRPC, RSRC2, REPIN1, PILRB, SNX1, PPP5D1P, CFAP107, PDK3, SEM1, NHERF2, TLN2, RP11-20O24.4, PCDHGA5, ACSL6, HOXA2, SNRNP27, GPR173, MRFAP1, UBE2A, HTR3B, NDUFC1, PEG10, COX7A1, MIR9-1HG,
UBE2D2, TTC3, NUMB, CIAO2A, OSTM1, MAPK7, GTF2H2C, FAM111A, SGCE, ARMC8, GLIPR2, FTSJ3, MRPL27, ZNF143, PITHD1, WDR83, ADAMTS14, SAMD14, NOVA1, SFXN2, PRSS36, DPP3, TM2D3, LRRC42, AIMP1,
ECSIT, MRPL11, AMT, GLI2, PRPF31, GADD45GIP1, ATAT1, BCOR, DENND2B, VIPR2, ROCK2, ATG12, COQ5, F2RL3, RO60, CTC-359D24.3, RPS28, IFT46, PIMREG, SMIM11B, SMARCB1, DPY19L2P3, TNR, TCEAL8, EEIG2,
ADAMTS12, FHOD3, ZNF362, ANKRD34A, VPS29, FRMPD4, DNAJB14, MACIR, PRR3, IL16, RPUSD3, IGBP1, CCDC182, NMS, MRPL57, RPS17P17, SMARCE1P4, CAVIN2, IPCEF1, AC011998.4, OR5AL1, MTCYBP27, OR3A4P, RP11-37O16.8, P2RY10BP,
KLF8P1, RP11-74D3.2, IGHV3-30-2, OR11K2P, PLA2G12AP2, FOXF1, MTND4LP18, RP11-104D21.1, ABCF2P2, MTND3P21, LYPLA2P3, RP11-341G2.3, CTC-260E6.7, RNF146, IFNWP15, CTD-2593A12.2, MTND3P17, TEX13A, BRK1P2, IL6RP1, LCE1D, MOS, OR51D1, RP11-291O7.1, RP11-3L10.2

Transcription factor: ZNF423 (zinc finger protein 423)
